UDP-glucosyltransferase activity
Xenopus tropicalis, Gene Ontology annotations

Catalysis of the transfer of a glucosyl group from UDP-glucose to an acceptor molecule.

Identifier: GO:0035251
Parent terms: is a UDP-glycosyltransferase activity; is a glucosyltransferase activity
Child terms with annotated genes: UDP-glucose:glycoprotein glucosyltransferase activity (2); alpha-1,4-glucan glucosyltransferase (UDP-glucose donor) activity (2); dolichyl-phosphate beta-glucosyltransferase activity (1); ceramide glucosyltransferase activity (1); glycogenin glucosyltransferase activity (3)
Aspect: molecular function
Evidence codes: IBA biological aspect of ancestor

Genes annotated directly (1):
- poglut1 (protein O-glucosyltransferase 1): enables, IBA

Further genes annotated to more specific terms (9):
gys2, gyg2, gyg1, uggt2, vax2, ugcg, alg5, gys1, uggt1
